# positive regulation of wound healing (GO:0090303)

Organism: Rattus norvegicus
Source: miEAA, GO Annotations indirect mature

microRNAs (5):
rno-miR-27b-3p, rno-miR-124-3p, rno-miR-29b-3p, rno-miR-190a-5p, rno-miR-141-3p
